Transcription factor: PRDM5 (PR/SET domain 5)
Species: Homo sapiens
Database: ChEA3 tissue library, colon
Content: genes co-expressed with the factor in samples of this tissue

Co-expressed genes (300):
POU5F2, PLEKHA5, FGF13, TIGD1, ZNF480, EFCAB6, TCTN1, CCDC144A, SPATA6L, ADAM32, CFAP69, CCDC144BP, LCLAT1, SPTLC3, TRAPPC3L, ZNF37A, FBXO15, CYP46A1, TOGARAM2, ZNF780A, CCDC169, ERVW-1, SLC7A14, TMC2, AP002962.1,
INTU, ZNF333, DRC8, KCNB1, RP11-453N18.1, NXNL2, HTN1, CYB5R5, SCRG1, TPH2, CLN5, UNC80, HTRA4, CSMD3, ZNF37BP, OPRM1, MAGI2, TEX9, POTEC, CFAP251, CCDC122, SRD5A1, PUS7L, KCNV1, PLEKHA1,
ZC3H11D, GTF2IP7, PGBD2, AC000367.1, IQCF3, SLC1A6, ANKRD20A19P, ZSCAN30, ZFP82, RP11-749H20.3, SLFN12L, CCDC30, KLRD1, TTC34, DYNAP, RP11-169L17.3, RP5-1000K24.2, SSTR2, ZNF471, BEND6, CTD-2554C21.2, EPPIN, GPR137C, AC008072.1, TMEM213,
FAM228B, SLITRK5, AKR1B15, NEGR1, ZNF268, ASPA, UNC13C, ZNF891, PPP5D1P, ZNF562, LDHAL6CP, HYDIN, RP11-484L7.2, SULT1C5P, OLA1P3, ZNF493, TEX35, ZDHHC15, FAM241A, GLB1L3, GALR1, PCDHA4, FAM227A, KIR3DX1, TTC7B,
TPRXL, CACNA1A, EFCAB3, MTRFR, GLIPR1L2, CACNB4, NFX1, FAM47E, ZNF280D, CRPPA, RPS4XP5, ZNF445, ABCA9, ZNF542P, WHAMMP2, CFAP221, FRK, APOL4, WTIP, ZNF470, KYNU, CFL1P1, RP11-386I23.1, ARHGAP28, ZNF675,
ATP5F1AP10, PARP15, PLA2G2C, NTRK3, ZNF774, TECRL, PKD1L2, ZNF527, XRCC2, MCF2L2, ZNF382, HNRNPA1P54, GCSAML, ZNF670-ZNF695, RGSL1, KLF8, TCAF2, ZFP14, SRGAP1, CEP43, CASP14, ZNF225, KCNMB3, AL023806.1, METTL8,
ADAMTS16, CYP4F8, YWHAQP5, KIF6, SCART1, LINC02898, PDE4DIP, STK33, ZNF626, ZNF667, TMPRSS11B, SHC4, L2HGDH, ZKSCAN3, SLC16A7, AC063976.7, APELA, PINLYP, ZNF419, CHRM5, MPPED2, CEP126, SEC14L6, ORC4, AP003068.18,
PDE11A, DOCK7, OR11A1, SFXN2, RP11-574M7.1, ZFP42, PRDM14, CTCFL, DENND2C, C8orf34, SCD5, USP8, RP11-678L1.1, EYS, ANKRD20A3P, RPAP2, WHAMMP3, RP11-9J18.1, C2CD3, ANKLE1, GRM1, TMEM106B, SZT2, AC004076.7, ACBD7,
CCDC38, RP11-402K9.1, LPIN1, TRMT9B, TCF23, BEST3, PLEKHD1, SLC16A10, DELEC1, MGAT4C, SFT2D3, CFAP107, DNAH11, SUCLG2P4, RP11-203I2.2, MIPOL1, GADL1, SLC24A2, ZNF611, ACOXL, XKR5, YAF2, FTO, ALPK1, NME7,
RP11-646I6.3, RP11-762H8.2, EFCAB12, PGBD4, ADCY2, DMAC2L, TPTE2P2, C2orf92, AP4S1, NANOG, SLC19A4P, RILPL1, RP11-354K4.1, CCDC125, FBXW12, SLC22A25, NPAP1, CCDC81, ASB3, NOS1, PHACTR3, RP11-111M22.2, CPN2, IGFL4, CA5B,
NEK5, CEP89, SCYL3, ASB18, GBP6, ICA1L, A2ML1, DNAJB7, FAM186A, FYB2, KAT7, EFHC1, CYP1A2, CCL16, KIAA2012, TP63, TNR, SCAND2P, CPAMD8, ZNHIT3, PAAF1, ZNF233, CGA, PRDM7, RAX2,
ZYG11A, RP11-99A14.1, ANKRD20A8P, PLA2G4D, BSND, CEP41, GPALPP1, ZNF365, SPEF2, CTD-2206N4.4, SHISA9, GVQW1, ZNF26, ABCC9, HSP90AB7P, GRIK2, PIK3C3, CFAP74, ATAD3C, KCNA7, MTO1, AP006285.1, AP006285.2, OR7D2, CYP27C1
